Gene set: PC(20:4(8Z,11Z,14Z,17Z)/20:2(11Z,14Z))
Species: Homo sapiens
Database: Harmonizome dataset HMDB Metabolites of Enzymes
Link: http://www.hmdb.ca/metabolites/HMDB08473
Set type: metabolite
Association: protein-metabolite associations by manual literature curation
Measurement: association by literature curation

Genes (77):
ABCB4 APOA5 ARFGAP1 ATP10A ATP10B ATP10D ATP11A ATP11B ATP11C ATP8A1 ATP8A2 ATP8B1 ATP8B2 ATP8B3 ATP8B4 ATP9A BDH1 CEPT1 CHKA CHPT1 CLC LCAT LPCAT1 LPCAT2 LPCAT3
LRAT LYPLA1 LYPLA2 MOGAT2 PCTP PCYT1A PCYT1B PEBP1 PEBP4 PEMT PITPNA PITPNB PITPNM1 PITPNM2 PITPNM3 PLA2G10 PLA2G12A PLA2G12B PLA2G15 PLA2G1B PLA2G2A PLA2G2C PLA2G2D PLA2G2E PLA2G2F
PLA2G3 PLA2G4A PLA2G4B PLA2G4C PLA2G4D PLA2G4E PLA2G4F PLA2G5 PLA2G6 PLB1 PLCD3 PLD1 PLD2 PLD3 PLD4 PLD6 PLSCR1 PLSCR2 PLSCR3 PLSCR4 PLSCR5 PLTP PNPLA6 PTDSS1 SCGB1A1
SGMS1 SGMS2
